# collagen catabolic process

Organism: Arabidopsis thaliana
Source: Gene Ontology annotations
Aspect: biological process
Evidence codes: IBA biological aspect of ancestor

The proteolytic chemical reactions and pathways resulting in the breakdown of collagen in the extracellular matrix, usually carried out by proteases secreted by nearby cells.

Genes annotated directly: involved in, IBA (5):
AT1G24140, AT1G59970, AT2G45040, AT4G16640, MMP

Identifier: GO:0030574
Synonyms: collagen breakdown; collagen catabolism; collagen degradation
Parent terms: is a catabolic process; is a collagen metabolic process
